Organism: Rattus norvegicus
Source: Gene Ontology annotations
Aspect: molecular function
Evidence codes: IBA biological aspect of ancestor; IEA electronic annotation; ISO sequence orthology; ISS sequence or structural similarity

Genes annotated directly (5):
- Atxn3 (ataxin 3): enables, ISS; ISO
- Cyld: enables, ISS; IBA; ISO
- Desi2 (desumoylating isopeptidase 2): enables, ISS; ISO
- Otud5: enables, ISS; IBA; ISO
- Stambp (Stam binding protein): enables, IEA; ISS; IBA; ISO

Genes annotated directly: enables, ISO (6):
Brcc3, Tnfaip3, Usp14, Usp27x, Usp53, Usp54

Genes annotated directly: enables, IEA; ISO (5):
Otud4, Psmd14, Stambpl1, Usp8, Usp9x

GO term: K63-linked deubiquitinase activity
Hydrolysis of a ubiquitin unit from a ubiquitinated protein linked via the Lys63 residue of ubiquitin.
Identifier: GO:0061578
Synonyms: K63-specific deubiquitinase activity; Lys63-specific deubiquitinase activity
Parent terms: is a deubiquitinase activity
